GO term: cognition
Species: Sus scrofa
Database: Gene Ontology annotations
Description: The operation of the mind by which an organism becomes aware of objects of thought or perception; it includes the mental activities associated with thinking, learning, and memory.
Identifier: GO:0050890
Parent terms: is a nervous system process
Child terms with annotated genes: learning or memory (64); sensory processing (2)
Aspect: biological process
Evidence codes: IBA biological aspect of ancestor; IEA electronic annotation; ISS sequence or structural similarity

Genes annotated directly (4):
- APP (amyloid beta precursor protein): acts upstream of or within, ISS
- BGLAP (bone gamma-carboxyglutamate protein): involved in, ISS
- PTCHD1 (patched domain containing 1): involved in, IBA; IEA
- TH (tyrosine hydroxylase): involved in, IBA

Genes annotated directly: involved in, IEA (33):
- CHRNA4 (cholinergic receptor nicotinic alpha 4 subunit)
- NF1 (neurofibromin 1)
- C5H12orf57 (chromosome 5 C12orf57 homolog)
- DOP1B (DOP1 leucine zipper like protein B)
- METTL23 (methyltransferase like 23)
- CYFIP1 (cytoplasmic FMR1 interacting protein 1)
- LINS1 (lines homolog 1)
- GRM5 (glutamate metabotropic receptor 5)
- CBR3 (carbonyl reductase 3)
- CHMP2B (charged multivesicular body protein 2B)
- SOBP (sine oculis binding protein homolog)
- SLC1A4 (solute carrier family 1 member 4)
- JAKMIP1 (janus kinase and microtubule interacting protein 1)
- CHRNA7 (cholinergic receptor nicotinic alpha 7 subunit)
- STRA6 (signaling receptor and transporter of retinol STRA6)
- CHRM1 (cholinergic receptor muscarinic 1)
- C5AR1 (complement C5a receptor 1)
- LHCGR (luteinizing hormone/choriogonadotropin receptor)
- GTF2A1L (general transcription factor IIA subunit 1 like)
- TMPRSS11E (transmembrane serine protease 11E)
- NIPBL (NIPBL cohesin loading factor)
- MAGT1 (magnesium transporter 1)
- HOXA1 (homeobox A1)
- SHROOM4 (shroom family member 4)
- SETD5 (SET domain containing 5)
- GPR158 (G protein-coupled receptor 158)
- CHD7 (chromodomain helicase DNA binding protein 7)
- CUX2 (cut like homeobox 2)
- GPR155 (G protein-coupled receptor 155)
- DGCR2 (DiGeorge syndrome critical region gene 2)
- CHRNB2 (cholinergic receptor nicotinic beta 2 subunit)
- LOC100738822 (retinitis pigmentosa 9 protein homolog)
- CTNS (cystinosin, lysosomal cystine transporter)

Further genes annotated to more specific terms (58):
- MAP1A (microtubule associated protein 1A)
- CAMK2N1 (calcium/calmodulin dependent protein kinase II inhibitor 1)
- A0A8W4FMA6
- CHRD (chordin)
- APOE (apolipoprotein E)
- PTN (pleiotrophin)
- TIFAB (TIFA inhibitor)
- EIF4EBP2 (eukaryotic translation initiation factor 4E binding protein 2)
- MEF2C (myocyte enhancer factor 2C)
- HTT (huntingtin)
- EPHB2 (EPH receptor B2)
- CAMK4 (calcium/calmodulin dependent protein kinase IV)
- CLN3 (CLN3 lysosomal/endosomal transmembrane protein, battenin)
- CLSTN2 (calsyntenin 2)
- GHSR (growth hormone secretagogue receptor)
- FOXO6 (forkhead box O6)
- FOXB1 (forkhead box B1)
- ATXN1L (ataxin 1 like)
- NFATC4 (nuclear factor of activated T cells 4)
- NTRK2 (neurotrophic receptor tyrosine kinase 2)
- SLC8A3 (solute carrier family 8 member A3)
- KLK8 (kallikrein related peptidase 8)
- RAPGEF3 (Rap guanine nucleotide exchange factor 3)
- MDK (midkine)
- SLC1A1 (solute carrier family 1 member 1)
- CCL11 (chemokine (C-C motif) ligand 11)
- DEAF1 (DEAF1 transcription factor)
- NPAS4 (neuronal PAS domain protein 4)
- TAFA2 (TAFA chemokine like family member 2)
- PLN (phospholamban)
- NRXN3 (neurexin 3)
- BRSK1 (BR serine/threonine kinase 1)
- DRD1 (dopamine receptor D1)
- A0A287A4G3
- SHANK2 (SH3 and multiple ankyrin repeat domains 2)
- PSEN1 (presenilin 1)
- MECP2 (methyl-CpG binding protein 2)
- NEUROG1 (neurogenin 1)
- GATM (glycine amidinotransferase)
- MAPK8IP2 (mitogen-activated protein kinase 8 interacting protein 2)
- NLGN3 (neuroligin 3)
- ARC (activity regulated cytoskeleton associated protein)
- SHANK1 (SH3 and multiple ankyrin repeat domains 1)
- EN1 (engrailed homeobox 1)
- CPEB3 (cytoplasmic polyadenylation element binding protein 3)
- EP300 (E1A binding protein p300)
- RGS14 (regulator of G protein signaling 14)
- SYNJ1 (synaptojanin 1)
- GPR88 (G protein-coupled receptor 88)
- GRIN2A (glutamate ionotropic receptor NMDA type subunit 2A)
- EGR1 (early growth response 1)
- NRXN1 (neurexin 1)
- GPRASP3 (G protein-coupled receptor associated sorting protein family member 3)
- ATAD1 (ATPase family AAA domain containing 1)
- AGER (advanced glycosylation end-product specific receptor)
- ATXN1 (ataxin 1)
- NETO1 (neuropilin and tolloid like 1)
- A0A8W4FHF6
